leading edge of lamellipodium
Macaca mulatta, Gene Ontology annotations

That part of the lamellipodium which represents the distal part of the structure.

Identifier: GO:0061851
Parent terms: is a cell leading edge; part of lamellipodium
Aspect: cellular component
Evidence codes: IEA electronic annotation

Genes annotated directly (3):
- DUSP22 (dual specificity phosphatase 22): located in, IEA
- PDPN (podoplanin): located in, IEA
- PHPT1 (phosphohistidine phosphatase 1): located in, IEA
